Gene set: TG(24:1(15Z)/24:1(15Z)/18:2(9Z,12Z))
Species: Homo sapiens
Database: Harmonizome dataset HMDB Metabolites of Enzymes
Link: http://www.hmdb.ca/metabolites/HMDB52142
Set type: metabolite
Association: protein-metabolite associations by manual literature curation
Measurement: association by literature curation

Genes (34):
APOA1, APOA4, APOA5, APOB, APOC3, APOE, CD36, CEL, CES1, CETP, CPT1A, CPT1B, CPT2, DGAT1, DGAT2, LIPA, LIPC, LIPE, LIPF, LIPG, LPL, MGLL, MOGAT1, MOGAT2, MOGAT3,
MTTP, P4HB, PLB1, PNLIP, PNLIPRP1, PNLIPRP2, PNPLA3, PNPLA4, SLC27A1
